microRNA set: RFTN2
Species: Homo sapiens
Database: miEAA, NPInter mature

microRNAs (52):
hsa-miR-1208, hsa-miR-1231, hsa-miR-1290, hsa-miR-1305, hsa-miR-141-3p, hsa-miR-153-3p, hsa-miR-154-3p, hsa-miR-155-3p, hsa-miR-185-3p, hsa-miR-200a-3p, hsa-miR-2054, hsa-miR-219a-1-3p, hsa-miR-27a-3p, hsa-miR-299-3p, hsa-miR-302b-3p, hsa-miR-302c-3p, hsa-miR-302d-3p, hsa-miR-30a-3p, hsa-miR-30b-3p, hsa-miR-30c-1-3p, hsa-miR-30d-3p, hsa-miR-30e-3p, hsa-miR-3123, hsa-miR-3146, hsa-miR-3163,
hsa-miR-3165, hsa-miR-3192-5p, hsa-miR-335-3p, hsa-miR-340-3p, hsa-miR-373-3p, hsa-miR-377-3p, hsa-miR-409-3p, hsa-miR-4263, hsa-miR-4306, hsa-miR-4307, hsa-miR-4314, hsa-miR-4320, hsa-miR-466, hsa-miR-548c-3p, hsa-miR-548p, hsa-miR-548u, hsa-miR-561-3p, hsa-miR-568, hsa-miR-573, hsa-miR-576-3p, hsa-miR-595, hsa-miR-607, hsa-miR-616-3p, hsa-miR-625-3p, hsa-miR-641,
hsa-miR-659-3p, hsa-miR-921
